# GCAGCAU

Organism: Homo sapiens
Source: miEAA, miRBase Seed family mature

microRNAs (2):
- hsa-miR-103a-3p
- hsa-miR-107
